Immune cell, Kidney, Clear cell renal cell carcinoma
Homo sapiens, CellMarker 2.0

Cell Ontology: CL:0000738
Papers: Tumor-infiltrating TNFRSF9 + CD8 + T cells define different subsets of clear cell renal cell carcinoma with prognosis and immunotherapeutic response. Oncoimmunology 2020 (PMID 33178496)
Tissue: Kidney
Condition: Clear cell renal cell carcinoma

Marker genes (8):
- CD19 (CD19 molecule): experiment (PMID 33178496)
- CD4 (CD4 molecule): experiment (PMID 33178496)
- CD68 (CD68 molecule): experiment (PMID 33178496)
- CD8A (CD8 subunit alpha): experiment (PMID 33178496)
- CEACAM8 (CEA cell adhesion molecule 8): experiment (PMID 33178496)
- ITGAX (integrin subunit alpha X): experiment (PMID 33178496)
- NCAM1 (neural cell adhesion molecule 1): experiment (PMID 33178496)
- TPSAP1: experiment (PMID 33178496)
